# hsa-miR-527

Organism: Homo sapiens
Source: DIANA-TarBase v9

Targets supported by HITS-CLIP (50):
- ACAT2 (acetyl-CoA acetyltransferase 2)
- ADNP (activity dependent neuroprotector homeobox)
- AGFG1 (ArfGAP with FG repeats 1)
- AHCTF1 (AT-hook containing transcription factor 1)
- ARPC2 (actin related protein 2/3 complex subunit 2)
- BIRC6 (baculoviral IAP repeat containing 6)
- BMI1 (BMI1 proto-oncogene, polycomb ring finger)
- CBFA2T3 (CBFA2/RUNX1 partner transcriptional co-repressor 3)
- CCNB1 (cyclin B1)
- CDK6 (cyclin dependent kinase 6)
- CLTC (clathrin heavy chain)
- CNEP1R1 (CTD nuclear envelope phosphatase 1 regulatory subunit 1)
- DICER1 (dicer 1, ribonuclease III)
- DYRK1A (dual specificity tyrosine phosphorylation regulated kinase 1A)
- EEA1 (early endosome antigen 1)
- EFEMP1 (EGF-like fibulin extracellular matrix protein 1)
- FEM1C (fem-1 homolog C)
- GHITM (growth hormone inducible transmembrane protein)
- HERPUD1 (homocysteine inducible ER protein with ubiquitin like domain 1)
- JMY (junction mediating and regulatory protein, p53 cofactor)
- KLHL15 (kelch like family member 15)
- LGR4 (leucine rich repeat containing G protein-coupled receptor 4)
- LIMCH1 (LIM and calponin homology domains 1)
- LOC128125822 (uncharacterized LOC128125822)
- LRRC58 (leucine rich repeat containing 58)
- LRRC59 (leucine rich repeat containing 59)
- MAP3K1 (mitogen-activated protein kinase kinase kinase 1)
- MAP3K3 (mitogen-activated protein kinase kinase kinase 3)
- METTL16 (methyltransferase 16, RNA N6-adenosine)
- MMP24 (matrix metallopeptidase 24)
- NFATC3 (nuclear factor of activated T cells 3)
- NR1D2 (nuclear receptor subfamily 1 group D member 2)
- NSD3 (nuclear receptor binding SET domain protein 3)
- OGT (O-linked N-acetylglucosamine (GlcNAc) transferase)
- PAM (peptidylglycine alpha-amidating monooxygenase)
- PLOD2 (procollagen-lysine,2-oxoglutarate 5-dioxygenase 2)
- PPP1CB (protein phosphatase 1 catalytic subunit beta)
- PPTC7 (protein phosphatase targeting COQ7)
- PRKAA1 (protein kinase AMP-activated catalytic subunit alpha 1)
- PTGFRN (prostaglandin F2 receptor inhibitor)
- RBBP7 (RB binding protein 7, chromatin remodeling factor)
- SEH1L (SEH1 like nucleoporin)
- SEPTIN11 (septin 11)
- SLC30A7 (solute carrier family 30 member 7)
- SPIRE1 (spire type actin nucleation factor 1)
- TEAD1 (TEA domain transcription factor 1)
- TFAP4 (transcription factor AP-4)
- TNFRSF10B (TNF receptor superfamily member 10b)
- XPO4 (exportin 4)
- ZSWIM6 (zinc finger SWIM-type containing 6)
